Organism: Homo sapiens
Source: Harmonizome dataset CCLE Cell Line Gene Mutation Profiles
Set type: cell line
Association: gene-cell line associations by mutation of gene in cell line
Measurement: gene mutation by hybrid capture sequencing

Genes (93):
ACACB, ACKR3, ADAM28, AFF3, AKAP12, ALPK2, ARFGEF1, AURKC, BCR, CCR6, CLTCL1, CNTN6, COL18A1, CREB3L2, CXCL12, CYLD, DBF4, DNMT3B, DST, EEF1D, EPHA6, EPHB6, ERG, ETV1, FLI1,
FLNB, FLNC, FN1, GPC3, GRIA3, GUCY2C, HIF1A, ILK, ITPR2, JAK2, KAT6B, KDM6A, KLK7, KNL1, KSR2, LPP, LRP1, LRP6, MAF, MAML3, MAP3K1, MAP3K14, MAPKAPK3, MATK, MET,
MSH3, MSI2, MYLK, MYT1, NCAM1, NR1H2, PAX3, PCDH15, PDE4DIP, PDGFRA, PGR, PHF3, PHIP, PIK3C2G, PIP5K1C, PLCB2, PNCK, PRAME, PRKCA, PRKCI, PRKDC, RAPGEF2, RASGRF1, RECQL4, ROBO1,
ROCK2, RPS6KC1, SACS, SERPINB1, SMG1, SMURF2, STK31, STRADA, TLK1, TP53, TP63, TSC1, TSSK4, TTBK1, TTN, UBR5, VEGFC, WDHD1

Gene list: UMUC1
cell line derived from urinary_tract (Cancer Cell Line Encyclopedia)
